# uterine toroidal epithelial cell(WBbt:0006784)

Organism: Caenorhabditis elegans
Source: WormEnrichr library Anatomic Associations WormBase 2018
Set type: genes associated with an anatomical structure

Genes (47):
- ifb-1 (Intermediate filament protein ifb-1)
- aff-1 (Cell fusion protein aff-1)
- plc-3 (1-phosphatidylinositol 4,5-bisphosphate phosphodiesterase gamma plc-3)
- sqv-4 (UDP-glucose 6-dehydrogenase)
- dcar-1 (G-protein coupled receptors family 1 profile domain-containing protein)
- tag-52 (Putative protein tag-52)
- kal-1 (WAP-type 'four-disulfide core)
- ser-1 (G-protein coupled receptors family 1 profile domain-containing protein)
- ceh-63 (Homeobox protein ceh-63)
- lis-1 (Lissencephaly-1 homolog)
- let-413 (PDZ domain-containing protein;Protein Scribble homolog let-413)
- ect-2 (Protein ECT2)
- tag-77 (FYVE, RhoGEF and PH domain-containing protein tag-77)
- smo-1 (Small ubiquitin-related modifier)
- erm-1 (Moesin/ezrin/radixin homolog 1)
- ephx-1 (SH2 domain-containing protein)
- octr-1 (G-protein coupled receptors family 1 profile domain-containing protein)
- unc-73 (CRAL-TRIO domain-containing protein;DH domain-containing protein;Rho guanine nucleotide exchange factor 26;Triple functional domain protein)
- nhx-3 (putative Na(+)/H(+) antiporter nhx-3)
- cgef-1 (DH domain-containing protein)
- lin-11 (Protein lin-11)
- gem-4 (Nicotinic receptor-associated protein 1)
- ina-1 (Integrin alpha ina-1)
- dock-11 (DOCKER domain-containing protein;PH domain-containing protein)
- ldb-1 (LIM domain-binding protein 1;LIM interaction domain-containing protein)
- cdk-4 (Cyclin-dependent kinase 4 homolog)
- cdh-3 (Cadherin-3)
- nex-1 (Annexin)
- snt-1 (C2 domain-containing protein;Synaptotagmin-1)
- ced-5 (Dedicator of cytokinesis protein 1)
- nhr-69 (Nuclear hormone receptor family member nhr-69)
- nhr-40 (Nuclear hormone receptor family member nhr-40)
- lim-6 (LIM/homeobox protein lim-6)
- pes-8 (Patterned Expression Site)
- itr-1 (Inositol 1,4,5-trisphosphate receptor itr-1)
- Y18D10A.23 (Amino acid transporter transmembrane domain-containing protein)
- stim-1 (Stromal interaction molecule 1)
- cht-3 (Chitinase-like protein C25A8.4)
- sqv-1 (UDP-glucuronate decarboxylase)
- ser-2 (G-protein coupled receptors family 1 profile domain-containing protein;Tyramine receptor Ser-2)
- zfp-2 (Zinc finger protein zfp-2)
- lin-26 (Transcription factor lin-26)
- sca-1 (Calcium-transporting ATPase)
- exc-5 (DH domain-containing protein)
- pix-1 (SH3 domain-containing protein)
- sur-5 (Acetoacetyl-CoA synthetase)
- mek-1 (Dual specificity mitogen-activated protein kinase kinase mek-1)
